Organism: Mus musculus
Source: miEAA, GO Annotations indirect mature

microRNAs (17):
mmu-miR-339-5p, mmu-miR-3472, mmu-miR-292a-5p, mmu-miR-7b-5p, mmu-miR-504-5p, mmu-miR-335-3p, mmu-miR-327, mmu-miR-672-5p, mmu-miR-3082-5p, mmu-miR-10b-5p, mmu-miR-290a-5p, mmu-miR-875-3p, mmu-miR-1955-5p, mmu-miR-3090-3p, mmu-miR-139-5p, mmu-miR-136-5p, mmu-miR-10a-5p

microRNA set: centriole-centriole cohesion (GO:0010457)
